# NTRK2

Organism: Homo sapiens
Source: Harmonizome dataset Pathway Commons Protein-Protein Interactions
Set type: interacting protein
Association: protein-protein associations from low-throughput or high-throughput protein-protein interaction data
Measurement: association by data aggregation

neurotrophic tyrosine kinase, receptor, type 2. This gene encodes a member of the neurotrophic tyrosine receptor kinase (NTRK) family. This kinase is a membrane-bound receptor that, upon neurotrophin binding, phosphorylates itself and members of the MAPK pathway. Signalling through this kinase leads to cell differentiation. Mutations in this gene have been associated with obesity and mood disorders. Alternative splicing results in multiple transcript variants. [provided by RefSeq, May 2014] (NCBI Entrez Gene Database, 4915)

Genes (59):
ADCYAP1R1 ADORA2A AP1B1 BDNF CDC42 CDH2 CRK CRKL CTNNA1 CTNNB1 CTNND1 DLG4 DOK5 DYNLL1 DYNLT1 EHD4 FRS2 FRS3 FYN GAB1 GIPC1 GRB2 HSP90AA1 HSP90AB1 KCNA3
KIDINS220 NCK1 NCK2 NGFR NMNAT1 NR3C1 NTF3 NTF4 PIK3R1 PKM PLCG1 POLR2G PTPN1 PTPN11 RAC1 RANBP9 RAP1A RAP1B RASA1 RASGRF1 RIT1 RIT2 SH2B1 SH2B2 SHC1
SHC2 SHC3 SOS1 SQSTM1 STAT3 TNK2 TRAF6 UBB UBC

Link: http://www.ncbi.nlm.nih.gov/gene/4915
